ADH1C (Homo sapiens): relations recorded in curated interaction databases

ADH1C interacts with ADH1B (IntAct/BioGRID) [PMID 26186194, 28514442, 33961781]; ALOX12B (BioGRID) [PMID 33961781]; CALML3 (BioGRID) [PMID 33961781]; CDSN (BioGRID) [PMID 33961781]; CPA4 (BioGRID) [PMID 33961781]; FNDC5 (BioGRID) [PMID 33961781]; IL36G (BioGRID) [PMID 33961781]; KPRP (BioGRID) [PMID 33961781]; LGALS7 (BioGRID) [PMID 33961781]; LGALS7B (BioGRID) [PMID 33961781]; POF1B (BioGRID) [PMID 33961781]; PRKCZ (IntAct/BioGRID) [PMID 31980649]; SDR9C7 (BioGRID) [PMID 33961781]; SERPINB13 (BioGRID) [PMID 33961781]; SERPINB2 (BioGRID) [PMID 33961781]; TGM1 (BioGRID) [PMID 33961781]; TGM3 (BioGRID) [PMID 33961781]; XYLT1 (IntAct/BioGRID) [PMID 26186194, 28514442].